Organism: Bos taurus
Source: Gene Ontology annotations
Aspect: molecular function
Evidence codes: EXP inferred from experiment; IDA direct assay; IEA electronic annotation

Genes annotated directly (1):
- GCAT: enables, IDA PMID:3536927; EXP PMID:8307963; IEA

GO term: glycine C-acetyltransferase activity
Catalysis of the reaction: acetyl-CoA + glycine = L-2-amino-3-oxobutanoate + CoA.
Identifier: GO:0008890
Parent terms: is a C-acetyltransferase activity; is a amino acid acyltransferase activity
